GO term: beta-glucosidase activity
Species: Danio rerio
Database: Gene Ontology annotations
Description: Catalysis of the hydrolysis of terminal, non-reducing beta-D-glucose residues with release of beta-D-glucose.
Identifier: GO:0008422
Synonyms: beta-D-glucosidase activity; beta-glucoside glucohydrolase activity
Parent terms: is a glucosidase activity
Aspect: molecular function
Evidence codes: IBA biological aspect of ancestor; IDA direct assay; IEA electronic annotation

Genes annotated directly (5):
- gba1 (glucosylceramidase beta 1): enables, IEA
- gba2 (glucosylceramidase beta 2): enables, IDA PMID:26909767; IBA; IEA
- lct (lactase): enables, IBA
- lctla (lactase like a): enables, IEA
- lctlb (lactase like b): enables, IEA
